Structure: ABprpa
Species: Caenorhabditis elegans
Database: Alliance of Genome Resources curated wild-type expression
Description: embryonic cell
Identifier: WBbt:0005915
Parent terms: is a embryonic cell

Genes expressed here (20):
- ceh-43 (Homeobox domain-containing protein;Homeobox protein ceh-43): (Nematoda Life Stage, in situ reporter) PMID:11747075
- cnd-1 (Neurogenic differentiation factor 1): (Nematoda Life Stage, in situ reporter) PMID:10976055; (Nematoda Life Stage, in situ reporter) PMID:18587405
- egl-18 (Putative transcription factor egl-18): (Nematoda Life Stage, in situ reporter) PMID:11532911
- elt-6 (Transcription factor elt-6): (Nematoda Life Stage, in situ reporter) PMID:11532911
- glp-1 (glp-1/Notch intracellular domain): (Nematoda Life Stage, immunohistochemistry) PMID:8168128
- inx-3 (Innexin-3): (Nematoda Life Stage, immunohistochemistry) PMID:12679112
- mes-3 (Polycomb protein mes-3): (Nematoda Life Stage, immunohistochemistry) PMID:11729149
- mls-2 (Homeobox protein mls-2): (embryo Ce, in situ reporter) PMID:22537498
- mrg-1 (Mortality factor related protein 1): (Nematoda Life Stage, immunohistochemistry) PMID:17215300
- nhr-2 (Nuclear hormone receptor family member nhr-2): (Nematoda Life Stage, immunohistochemistry) PMID:9133437; (Nematoda Life Stage, in situ reporter) PMID:9133437
- pes-1 (Forkhead box protein pes-1): (Nematoda Life Stage, in situ reporter) PMID:8162851
- plp-1 (Transcriptional activator plp-1): (Nematoda Life Stage, immunohistochemistry) PMID:19084000
- ref-1 (Regulator of fusion ref-1): (Nematoda Life Stage, in situ reporter) PMID:16376329
- scc-1 (Sister chromatid cohesion protein 1): (Nematoda Life Stage, immunohistochemistry) PMID:12808038
- sdz-33 (F-box associated domain-containing protein sdz-33): (Nematoda Life Stage, in situ reporter) PMID:15581881
- sdz-36 (SKN-1 Dependent Zygotic transcript): (Nematoda Life Stage, in situ reporter) PMID:15581881
- sdz-4 (F-box domain-containing protein): (Nematoda Life Stage, in situ reporter) PMID:15581881
- sun-1 (Sun domain-containing protein 1): (Nematoda Life Stage, immunohistochemistry) PMID:15100407
- ten-1 (EGF-like domain-containing protein;Teneurin-1;Tox-GHH domain-containing protein): (Nematoda Life Stage, in situ reporter) PMID:15936327
- unc-40 (Netrin receptor unc-40): (Nematoda Life Stage, in situ reporter) PMID:8861903
